# retrovesicular ganglion neuron

Organism: Caenorhabditis elegans
Source: Alliance of Genome Resources curated wild-type expression

neuron whose cell body is in the retrovesicular ganglion.

Genes expressed here (15):
- C54D10.5 (G-protein coupled receptors family 1 profile domain-containing protein): (Nematoda Life Stage, in situ reporter) PMID:28108553
- cam-1 (Tyrosine-protein kinase receptor cam-1): (Nematoda Life Stage, in situ reporter) PMID:10556063
- daf-1 (Cell surface receptor daf-1): (Nematoda Life Stage, in situ reporter) PMID:10887089
- elt-1 (GATA-type domain-containing protein;Transcription factor elt-1): (Nematoda Life Stage, in situ reporter) PMID:16303852
- F10E7.9 (Amino acid permease/ SLC12A domain-containing protein): (Nematoda Life Stage, in situ reporter) PMID:11997343
- lron-6 (eLRR (extracellular Leucine-Rich Repeat) ONly): (Nematoda Life Stage, in situ reporter) PMID:22138642
- mig-13 (Abnormal cell migration protein 13): (Nematoda Life Stage, in situ reporter) PMID:10412978
- nhr-66 (Nuclear hormone receptor family member nhr-66): (Nematoda Life Stage, in situ reporter) PMID:10545240
- nlp-14 (Neuropeptide-Like Protein): (Nematoda Life Stage, in situ reporter) PMID:23577128; (Nematoda Life Stage, in situ reporter) PMID:11717458
- nlp-15 (Neuropeptide-Like Protein): (Nematoda Life Stage, in situ reporter) PMID:11717458
- nlp-7 (Neuropeptide-like protein 7): (Nematoda Life Stage, in situ reporter) PMID:11717458
- nlp-8 (SFDRMGGTEFGLM): (Nematoda Life Stage, in situ reporter) PMID:11717458
- pkc-1 (Protein kinase C;Protein kinase C-like 1B): (Nematoda Life Stage, in situ reporter) PMID:8132661
- spin-3 (Major facilitator superfamily (MFS) profile domain-containing protein): (Nematoda Life Stage, in situ reporter) PMID:28108553
- sru-17 (Serpentine Receptor, class U): (Nematoda Life Stage, in situ reporter) PMID:29293491

Further genes annotated to more specific terms (163):
nmr-1, che-7, lgc-37, ceh-6, ins-17, flp-12, bnc-1, ser-2, unc-71, lin-11, glr-5, lin-12, ceh-88, mom-5, unc-7, dop-6, plr-1, flp-13, zfh-2, srm-1, unc-47, pag-3, oig-1, acr-2, ceh-44,
flp-18, ceh-38, hum-2, sup-1, kin-20, wrk-1, srh-15, pha-4, unc-30, zag-1, deg-3, frpr-7, exc-7, dmd-10, ceh-12, sri-18, efn-2, del-1, ceh-74, lin-41, pdfr-1, ceh-100, ceh-20, lgc-53, irx-1,
unc-53, ceh-18, inx-18, flp-1, ast-1, cog-1, acr-5, plc-1, gab-1, acc-2, lim-6, top-1, npr-17, ceh-41, fax-1, eat-4, ceh-16, bicd-1, cho-1, ocr-2, glr-2, srb-16, ace-2, ceh-13, sre-4,
ced-10, syg-1, nhr-83, nhr-67, pbo-5, ddr-2, ceh-89, egl-3, rab-6.1, inx-8, exp-1, npr-6, ceh-82, dbl-1, madd-4, unc-17, srsx-12, nmr-2, vem-1, unc-6, unc-62, vab-3, ntr-2, unc-55, dop-3,
ceh-30, magi-1, ceh-21, unc-80, sng-1, egl-44, lev-8, dmd-5, flp-7, srab-3, rig-6, lgc-36, ckr-1, lite-1, cfi-1, unc-4, osm-9, twk-3, flp-3, unc-129, ceh-48, F59E11.7, acc-4, unc-46, unc-8,
vab-15, cnd-1, mab-5, deg-1, nlp-3, ceh-58, unc-9, lin-39, dve-1, twk-40, glr-1, coq-8, odr-2, gakh-1, npr-1, ceh-39, pdf-2, flp-11, eol-1, lin-29, glr-4, ina-1, npr-10, dkf-2, dop-5,
flp-22, egl-43, npr-2, riok-1, tba-9, unc-3, snf-11, nsy-7, unc-25, C15C8.4, alr-1, sra-11, vab-7

Identifier: WBbt:0005403
Parent terms: is a neuron; part of retrovesicular ganglion
Child terms with annotated genes: AVG (59); AS1 (30); RIGR (50); RIGL (51); RIFR (46); RIFL (46); VD2 (35); VD1 (32); VB2 (33); VB1 (33); DD1 (39); DB2 (34); DB1 (34); DA1 (33); VA1 (28); SABVR (52); SABVL (52); SABD (43); AVFL (36); AVFR (36)
